Organism: Homo sapiens
Source: Rat Genome Database disease ontology annotations
Evidence codes: ISO sequence orthology

Genes annotated directly (1):
- IL1B (interleukin 1 beta): ISO PMID:23228325

Disease: Neutropenic Enterocolitis
A syndrome characterized by inflammation in the ILEUM, the CECUM, and the ASCENDING COLON. It is observed in cancer patients with CHEMOTHERAPY-induced NEUTROPENIA or in other immunocompromised individuals (IMMUNOCOMPROMISED HOST).
Identifier: DOID:9002503
Synonyms: Ileocecal Syndrome
Parent terms: is a syndrome; is a Enterocolitis
